Organism: Homo sapiens
Source: Harmonizome dataset Biocarta Pathways
Set type: pathway
Association: protein-pathway associations from curated pathways
Measurement: association by literature curation

Genes (24):
PRKAR1A, GNGT1, PLCB1, PRKAR2B, PPP2R5D, CAMK2B, CSNK1D, DRD2, PPP3CA, PRKAR1B, PRKACG, GRK2, GNB1, DRD1, PPP1R1B, PRKACB, GRM1, CDK5R1, CDK5, PPP1CA, NCS1, GNAS, PRKAR2A, ADCY1

Gene list: regulation of ck1/cdk5 by type 1 glutamate receptors
Link: http://cgap.nci.nih.gov/Pathways/BioCarta/h_ck1Pathway
